Organism: Homo sapiens
Source: Harmonizome dataset GO Cellular Component Annotations 2015
Set type: cellular component

Genes (75):
AIFM1, AK2, ALOX5, APP, ARL2, ARL2BP, BCHE, BLOC1S1, CACYBP, CAT, CEP89, CHCHD10, CHCHD4, CHCHD5, CHCHD7, CIAPIN1, COA7, COX17, COX19, COX6B1, COX6B2, CPOX, CYCS, DIABLO, DTYMK,
FBXL4, FGR, GATM, GFER, GOLPH3, HSD3B1, HSD3B2, HTRA2, IGF2R, LYN, MICU1, MICU2, MYOC, NDUFA8, NDUFB7, NDUFS1, NDUFS5, NLN, NME4, OPA1, PANK2, PARK7, PINK1, PNPT1, PPOX,
PRELID1, PRELID2, PRELID3A, PRELID3B, PTGES, REXO2, SDHAF3, SHMT2, SIRT5, SOD1, SORL1, STAR, STOML2, SUOX, THEM4, TIMM10, TIMM10B, TIMM23, TIMM8A, TIMM9, TRAP1, TRIAP1, TUBB, TXNIP, UQCC2

Set: organelle envelope lumen
The region between the inner and outer lipid bilayers of an organelle envelope. (Gene Ontology, GO_0031970)
Link: http://amigo.geneontology.org/amigo/term/GO:0031970
